Organism: Saccharomyces cerevisiae S288C
Source: Gene Ontology annotations
Aspect: molecular function
Evidence codes: IEA electronic annotation

Genes annotated directly (2):
- FOX2: enables, IEA
- PHS1: enables, IEA

GO term: (2E)-enoyl-CoA hydratase activity
Catalysis of the reaction: a (3R)-3-hydroxyacyl-CoA = a (2E)-enoyl-CoA + H2O.
Identifier: GO:0080023
Synonyms: (3R)-3-hydroxyacyl-CoA dehydratase activity; 3R-hydroxyacyl-CoA dehydratase activity
Parent terms: is a 3-hydroxyacyl-CoA dehydratase activity
Child terms with annotated genes: very-long-chain (3R)-3-hydroxyacyl-CoA dehydratase activity (1)
